# ooplasm

Organism: Sus scrofa
Source: Gene Ontology annotations
Aspect: cellular component
Evidence codes: IEA electronic annotation

The cytoplasm of an ovum.

Genes annotated directly (1):
- PADI6 (peptidyl arginine deiminase 6): is active in, IEA

Further genes annotated to more specific terms (1):
A0A8W4FQ06

Identifier: GO:1990917
Parent terms: is a cytoplasm
Child terms with annotated genes: cytoplasmic lattice (2)
